Organism: Xenopus laevis
Source: Gene Ontology annotations
Aspect: molecular function
Further genes annotated only to more specific terms: 2027
Evidence codes: IEA electronic annotation; ISS sequence or structural similarity

Genes annotated directly (1):
- parn.L (poly(A)-specific ribonuclease L homeolog): enables, ISS

Genes annotated directly: enables, IEA (22):
- amy2a.L (amylase, alpha 2A (pancreatic) L homeolog)
- amy2b.S (amylase, alpha 2B (pancreatic) S homeolog)
- gbe1.L (glucan (1,4-alpha-), branching enzyme 1 L homeolog)
- gbe1.S (glucan (1,4-alpha-), branching enzyme 1 S homeolog)
- ilkap.L (ILK associated serine/threonine phosphatase L homeolog)
- pdp1.L (pyruvate dehydrogenase phosphatase catalytic subunit 1 L homeolog)
- pdp2.L (pyruvate dehyrogenase phosphatase catalytic subunit 2 L homeolog)
- pdp2.S (pyruvate dehyrogenase phosphatase catalytic subunit 2 S homeolog)
- ppm1a.S (protein phosphatase, Mg2+/Mn2+ dependent 1A S homeolog)
- ppm1b.L (protein phosphatase, Mg2+/Mn2+ dependent 1B L homeolog)
- ppm1b.S (protein phosphatase, Mg2+/Mn2+ dependent 1B S homeolog)
- ppm1d.S (protein phosphatase, Mg2+/Mn2+ dependent 1D S homeolog)
- ppm1e.L (protein phosphatase, Mg2+/Mn2+ dependent 1E L homeolog)
- ppm1e.S (protein phosphatase, Mg2+/Mn2+ dependent 1E S homeolog)
- ppm1f.L (protein phosphatase, Mg2+/Mn2+ dependent 1F L homeolog)
- ppm1f.S (protein phosphatase, Mg2+/Mn2+ dependent 1F S homeolog)
- ppm1g.L (protein phosphatase, Mg2+/Mn2+ dependent 1G L homeolog)
- ppm1g.S (protein phosphatase, Mg2+/Mn2+ dependent 1G S homeolog)
- ppm1k.L (protein phosphatase, Mg2+/Mn2+ dependent 1K L homeolog)
- ppm1k.S (protein phosphatase, Mg2+/Mn2+ dependent 1K S homeolog)
- ppm1l.L (protein phosphatase, Mg2+/Mn2+ dependent 1L L homeolog)
- ppm1l.S (protein phosphatase, Mg2+/Mn2+ dependent 1L S homeolog)

GO term: cation binding
Binding to a cation, a charged atom or group of atoms with a net positive charge.
Identifier: GO:0043169
Parent terms: is a ion binding
Child terms with annotated genes: AMP binding (4); glycine binding (4); thiamine binding (1); thiamine pyrophosphate binding (6); phosphatidylcholine binding (2); arginine binding (1); dopamine binding (3); metal ion binding (2001); serotonin binding (4); L-leucine binding (1); L-tyrosine binding (3); S-adenosyl-L-methionine binding (9)
